# decreased dn1 thymic pro-t cell number

Organism: Mus musculus (genes given as human orthologs)
Source: Harmonizome dataset MPO Gene-Phenotype Associations
Set type: phenotype
Association: gene-phenotype associations from phenotyping studies of knockout mice
Measurement: association by various assays depending on phenotype

reduced number of pro-T cells that have the cell surface marker phenotype CD4-negative, CD8-negative, CD44-positive, and CD25-negative (Mammalian Phenotype Ontology, MP_0010130)

Genes (7):
- MCM4 (minichromosome maintenance complex component 4)
- DCLRE1C (DNA cross-link repair 1C)
- IKZF1 (IKAROS family zinc finger 1)
- CDK6 (cyclin dependent kinase 6)
- PRKCQ (protein kinase C theta)
- SYK (spleen associated tyrosine kinase)
- PRKCH (protein kinase C eta)

Link: http://www.informatics.jax.org/searches/Phat.cgi?id=MP:0010130
